Organism: Bos taurus
Source: Gene Ontology annotations
Aspect: biological process
Evidence codes: IDA direct assay; IEA electronic annotation

Genes annotated directly (4):
- MRAP2 (melanocortin 2 receptor accessory protein 2): involved in, IEA
- NOS1 (nitric oxide synthase 1): involved in, IEA
- POMC (proopiomelanocortin): involved in, IEA
- PRKCA (protein kinase C alpha): involved in, IDA PMID:8900209

GO term: positive regulation of adenylate cyclase-activating G protein-coupled receptor signaling pathway
Any process that activates or increases the frequency, rate or extent of an adenylate cyclase-activating G protein-coupled receptor signaling pathway.
Identifier: GO:0106071
Synonyms: positive regulation of adenylate cyclase-activating G-protein coupled receptor signaling pathway
Parent terms: is a positive regulation of G protein-coupled receptor signaling pathway; is a regulation of adenylate cyclase-activating G protein-coupled receptor signaling pathway
Regulates: positively regulates adenylate cyclase-activating G protein-coupled receptor signaling pathway
